apoptosis: decreased
Saccharomyces cerevisiae S288C, Saccharomyces Genome Database phenotype annotations

An energy-dependent, programmed form of cell death that is characterized by phenotypic markers such as increased levels of reactive oxygen species (often detected via DHE staining), externalization of phosphatidylserine (measured by annexin V staining), and DNA fragmentation (detected using the TUNEL assay). Other processes observed during apoptosis include chromosome condensation and breakdown of mitochondria, including loss of membrane potential and release of cytochrome c. Cells undergoing apoptosis do not lose plasma membrane integrity (measured by propidium iodide staining) until late in the process.

Child terms with annotated genes: apoptosis: decreased (methyl methanesulfonate) (14); apoptosis: decreased (gefitinib) (1); apoptosis: decreased (amiodarone) (3); apoptosis: decreased (acetic acid) (10); apoptosis: decreased (hydrogen peroxide) (6); apoptosis: decreased (menadione) (1); apoptosis: decreased (anacardic acid) (1); apoptosis: decreased (caspofungin) (1); apoptosis: decreased (cadmium nitrate) (1); apoptosis: decreased (citral) (1); apoptosis: decreased (geraniol) (1)

Genes whose perturbation gives this phenotype (20):
- AIF1 (Aif1p): null, classical genetics, increased resistance to apoptosis induced by bostrycin treatment PMID:20345898
- ATP10 (Atp10p): null, classical genetics, fewer cells undergo apoptosis after treatment of stationary phase cells with 140 mM acetic acid for  PMID:12181332
- BIR1 (survivin): overexpression, classical genetics, decreased chromatin condensation, DNA breakage, and ROS accumulation upon inducton of apoptosis by H PMID:16608876
- BXI1 (Bxi1p): null, classical genetics, apoptosis induced by treatment with 120 mM acetic acid or 0.6 mM H2O2 PMID:21673659
- COX12 (cytochrome c oxidase subunit VIb): null, classical genetics, increased resistance to apoptosis induced by Cu2+ or Mn2+ PMID:17881727
- CPR3 (peptidylprolyl isomerase CPR3): null, classical genetics, increased resistance to apoptosis induced by Cu2+ PMID:17881727
- CYC3 (holocytochrome c synthase CYC3): null, classical genetics, fewer cells undergo apoptosis after treatment of stationary phase cells with 140 mM acetic acid for  PMID:12181332
- DNM1 (dynamin-related GTPase DNM1): null, classical genetics PMID:20726898
- IPT1 (inositolphosphotransferase): null, classical genetics PMID:20726898
- MCA1 (Ca(2+)-dependent cysteine protease MCA1): null, classical genetics, increased resistance to apoptosis induced by Mn2+ PMID:17881727; null, classical genetics PMID:20726898
- MDV1 (Mdv1p): null, classical genetics PMID:20726898
- NDI1 (NADH-ubiquinone reductase (H(+)-translocating) NDI1): null, classical genetics, increased resistance to apoptosis induced by Cu2+ or Mn2+ PMID:17881727
- NUC1 (ribonuclease): null, classical genetics, SC glucose PMID:17244531; null, homozygous diploid, low carbon sporulation, decrease in TUNEL-positive DNA and nucleosomal DNA fragmentation PMID:22727375
- OYE2 (NADPH dehydrogenase): overexpression, classical genetics, on exposure to hydrogen peroxide PMID:17897954
- POR1 (porin POR1): null, classical genetics, increased resistance to apoptosis induced by Cu2+ PMID:17881727
- QCR7 (ubiquinol--cytochrome-c reductase subunit 7): null, classical genetics, increased resistance to apoptosis induced by Cu2+ or Mn2+ PMID:17881727
- SCH9 (serine/threonine protein kinase SCH9): null, classical genetics, nutrient limitation, decreased age-related apoptosis at later generations PMID:17710147
- SKN1 (beta-glucan synthesis-associated protein SKN1): null, classical genetics PMID:20726898
- UPC2 (Upc2p): gain of function, classical genetics, alpha-factor (100μg/ml), sensitivity to pheromone-induced regulated cell death reduced from 45% dead cells wt cells to 25% in PMID:32564734
- YSP2 (Ysp2p): null, classical genetics, alpha-factor (100μg/ml), sensitivity to pheromone-induced regulated cell death increased from 13% dead cells wt cells to 27%  PMID:32564734

Further genes annotated to more specific terms (25):
- ATE1 (arginyltransferase)
- CHK1 (serine/threonine protein kinase CHK1)
- CTF8 (Ctf8p)
- DNL4 (DNA ligase (ATP) DNL4)
- ISC1 (inositol phosphosphingolipid phospholipase)
- LAM1 (Lam1p)
- MAD1 (coiled-coil domain-containing protein MAD1)
- MEU1 (S-methyl-5-thioadenosine phosphorylase)
- MLH1 (mismatch repair ATPase MLH1)
- MSH2 (mismatch repair ATPase MSH2)
- MUS81 (Mus81p)
- NMA111 (Nma111p)
- PDE2 (3',5'-cyclic-nucleotide phosphodiesterase PDE2)
- PKH1 (serine/threonine protein kinase PKH1)
- RAD1 (ssDNA endodeoxyribonuclease RAD1)
- RAD54 (DNA-dependent ATPase RAD54)
- RHO5 (Rho family GTPase RHO5)
- SIP3 (Sip3p)
- SMC3 (cohesin subunit SMC3)
- TOP1 (DNA topoisomerase 1)
- TOR1 (phosphatidylinositol kinase-related protein kinase TOR1)
- TPD3 (protein phosphatase 2A structural subunit TPD3)
- UBX4 (Ubx4p)
- YHC3 (amino acid transporter YHC3)
- YPK1 (serine/threonine protein kinase YPK1)
